# autosomal recessive cutis laxa type ID

Organism: Rattus norvegicus
Source: Rat Genome Database disease ontology annotations
Evidence codes: ISO sequence orthology

A cutis laxa characterized by facial dysmorphism, joint hypermobility, muscle hypotonia, and multiple severe herniations, including inguinal, ventral, diaphragmatic, sciatic, and obturator, as well as large diverticula of the gastrointestinal tract and urinary bladder that has material basis in homozygous or compound heterozygous mutation in the EFEMP1 gene on chromosome 2p16.1.

Genes annotated directly (1):
- Efemp1 (EGF-like fibulin extracellular matrix protein 1): ISO from OMIM; ISO from ClinVar PMID:25741868

Identifier: DOID:0061407
Synonyms: ARCL1D; autosomal recessive cutis laxa type ID; CUTIS LAXA, AUTOSOMAL RECESSIVE, TYPE 1D; CUTIS LAXA, AUTOSOMAL RECESSIVE, TYPE ID
Parent terms: is a autosomal recessive cutis laxa type I
